Organism: Mus musculus
Source: miEAA, GO Annotations indirect mature

microRNAs (92):
- mmu-let-7b-5p
- mmu-let-7e-5p
- mmu-miR-1197-3p
- mmu-miR-124-3p
- mmu-miR-1264-3p
- mmu-miR-126a-5p
- mmu-miR-136-5p
- mmu-miR-146a-5p
- mmu-miR-146b-5p
- mmu-miR-149-5p
- mmu-miR-15a-5p
- mmu-miR-17-5p
- mmu-miR-181a-5p
- mmu-miR-1896
- mmu-miR-1903
- mmu-miR-1912-3p
- mmu-miR-1930-5p
- mmu-miR-1941-3p
- mmu-miR-1971
- mmu-miR-1981-5p
- mmu-miR-19b-3p
- mmu-miR-210-3p
- mmu-miR-223-3p
- mmu-miR-27a-3p
- mmu-miR-27b-3p
- mmu-miR-297a-5p
- mmu-miR-298-5p
- mmu-miR-301b-3p
- mmu-miR-3064-5p
- mmu-miR-3074-2-3p
- mmu-miR-3074-5p
- mmu-miR-3085-3p
- mmu-miR-3086-3p
- mmu-miR-3092-3p
- mmu-miR-3097-3p
- mmu-miR-30e-5p
- mmu-miR-3110-5p
- mmu-miR-324-3p
- mmu-miR-329-3p
- mmu-miR-340-5p
- mmu-miR-343
- mmu-miR-344d-3p
- mmu-miR-344e-3p
- mmu-miR-3470a
- mmu-miR-3473c
- mmu-miR-3475-3p
- mmu-miR-34b-5p
- mmu-miR-362-3p
- mmu-miR-362-5p
- mmu-miR-369-3p
- mmu-miR-374b-5p
- mmu-miR-374c-5p
- mmu-miR-384-3p
- mmu-miR-3967
- mmu-miR-410-3p
- mmu-miR-466b-3p
- mmu-miR-466c-3p
- mmu-miR-466d-5p
- mmu-miR-466f
- mmu-miR-466f-5p
- mmu-miR-466h-5p
- mmu-miR-466i-3p
- mmu-miR-466i-5p
- mmu-miR-466j
- mmu-miR-466k
- mmu-miR-466l-3p
- mmu-miR-466l-5p
- mmu-miR-466m-5p
- mmu-miR-466n-5p
- mmu-miR-466p-3p
- mmu-miR-467e-5p
- mmu-miR-467h
- mmu-miR-5098
- mmu-miR-511-3p
- mmu-miR-5121
- mmu-miR-5125
- mmu-miR-541-5p
- mmu-miR-667-3p
- mmu-miR-669m-5p
- mmu-miR-677-5p
- mmu-miR-686
- mmu-miR-691
- mmu-miR-694
- mmu-miR-696
- mmu-miR-709
- mmu-miR-717
- mmu-miR-758-3p
- mmu-miR-760-3p
- mmu-miR-7a-5p
- mmu-miR-7b-5p
- mmu-miR-875-3p
- mmu-miR-9-5p

microRNA set: negative regulation of cytokine production (GO:0001818)
